Organism: Danio rerio
Source: FishEnrichr library GO Biological Process GeneRIF
Set type: genes linked to the term through PubMed papers that mention both

Genes (19):
dcc, dlx5a, dlx6a, ebf3a, fabp7a, fezf2, gnrh3, htt, id3, irx1a, klf7a, mab21l1, med12, neurog1, ntn5, robo2, slit2, slit3, stmn4

Gene set: early neuron differentiation in forebrain (GO:0021862)
